ataxia
Homo sapiens, Harmonizome dataset Phosphosite Textmining Biological Term Annotations

Set type: biological term
Association: protein-biological term associations by occurrence of biological term in abstracts of publications describing phosphosite on protein
Measurement: association by text-mining

Genes (117):
ABL1, ACACA, AFF1, AKT1, APLF, APTX, ATM, ATR, ATRIP, ATXN1, ATXN10, ATXN3, AVEN, BARD1, BLM, BRCA1, C1QBP, CCDC6, CCNB1, CDC25A, CDC25C, CDK1, CDK2, CEP164, CHEK1,
CHEK2, CHUK, CLSPN, COP1, CREB1, DAB1, DBF4, DCLRE1C, EIF4EBP1, EP300, FANCA, FANCD2, FOS, FUS, GTF2I, H2AX, H3C1, HIF1A, HSPB1, IKBKG, JUN, LAMTOR5, LIG3, MAP3K7, MAPK1,
MAPK14, MAPK3, MAPK8, MCM2, MCM3, MDC1, MDM2, MDM4, MRE11, NABP2, NBN, NFAT5, NFKBIA, NHEJ1, NKX3-1, NUAK1, PML, PNKP, POLH, POLR2A, PPP1CA, PPP1CC, PPP1R2, PPP2CA, PPP2R5C,
PRKAA1, PRKCG, PRKDC, PRPF19, PTEN, RAD17, RAD50, RAD51, RAD9A, RASSF1, RB1, RBBP8, RPA2, RPS6KA1, RPS6KB1, RRM2B, SLC2A1, SMARCAL1, SMC1A, SMC3, SP1, STAT1, STAT3, STK11, SYN1,
TAOK1, TAOK3, TDP1, TERF1, TH, TOPBP1, TP53, TP53BP1, TRIM28, TTC5, UIMC1, VAMP2, WRN, XPA, XRCC1, XRCC5, XRCC6
